Golgi to lysosome transport
Drosophila melanogaster, Gene Ontology annotations

The directed movement of substances from the Golgi to lysosomes.

Identifier: GO:0090160
Parent terms: is a Golgi to vacuole transport; is a lysosomal transport; is a cytosolic transport
Aspect: biological process
Evidence codes: IBA biological aspect of ancestor; IDA direct assay; IMP mutant phenotype

Genes annotated directly (3):
- comt (comatose): involved in, IMP PMID:25519897
- comm (commissureless): involved in, IDA PMID:12050141
- Cln3 (Cln3): involved in, IBA
